Disease: intrahepatic cholangiocarcinoma
Species: Xenopus laevis
Database: Alliance of Genome Resources disease annotations
Description: A cholangiocarcinoma that arises from the intrahepatic bile duct epithelium in any site of the intrahepatic biliary tree.
Identifier: DOID:4928
Synonyms: intrahepatic bile duct carcinoma; peripheral cholangiocarcinoma
Parent terms: is a cholangiocarcinoma
Child terms with annotated genes: Klatskin's tumor (10)
Evidence codes: IEA electronic annotation

Associated genes (37):
- arid1a.L (AT-rich interaction domain 1A L homeolog): marker via orthology, IEA based on ARID1A (Hsa)
- arid1a.S (AT-rich interaction domain 1A S homeolog): marker via orthology, IEA based on ARID1A (Hsa)
- bap1.L (BRCA1 associated deubiquitinase 1 L homeolog): marker via orthology, IEA based on BAP1 (Hsa)
- bap1.S (BRCA1 associated deubiquitinase 1 S homeolog): marker via orthology, IEA based on BAP1 (Hsa)
- becn1.L (beclin 1, autophagy related L homeolog): marker via orthology, IEA based on BECN1 (Hsa)
- braf.L (B-Raf proto-oncogene, serine/threonine kinase L homeolog): implicated via orthology, IEA based on BRAF (Hsa)
- braf.S (B-Raf proto-oncogene, serine/threonine kinase S homeolog): implicated via orthology, IEA based on BRAF (Hsa)
- fas.S (Fas cell surface death receptor S homeolog): marker via orthology, IEA based on FAS (Hsa)
- faslg.L (Fas ligand L homeolog): marker via orthology, IEA based on FASLG (Hsa)
- faslg.S (Fas ligand S homeolog): marker via orthology, IEA based on FASLG (Hsa)
- fut1.L (fucosyltransferase 1 (H blood group) L homeolog): marker via orthology, IEA based on FUT1 (Hsa)
- fut1.S (fucosyltransferase 1 (H blood group) S homeolog): marker via orthology, IEA based on FUT1 (Hsa)
- fut2.L (fucosyltransferase 2 (H blood group) L homeolog): marker via orthology, IEA based on FUT2 (Hsa)
- fut2.S (fucosyltransferase 2 (H blood group) S homeolog): marker via orthology, IEA based on FUT2 (Hsa)
- hsp90aa1.L (heat shock protein 90kDa alpha family class A member 1 L homeolog): marker via orthology, IEA based on HSP90AA1 (Hsa)
- hsp90ab1.L (heat shock protein 90kDa alpha family class B member 1 L homeolog): marker via orthology, IEA based on HSP90AB1 (Hsa)
- hsp90ab1.S (heat shock protein 90kDa alpha family class B member 1 S homeolog): marker via orthology, IEA based on HSP90AB1 (Hsa)
- idh1.L (isocitrate dehydrogenase 1 (NADP+) L homeolog): implicated via orthology, IEA based on IDH1 (Hsa)
- idh1.S (isocitrate dehydrogenase 1 (NADP+) S homeolog): implicated via orthology, IEA based on IDH1 (Hsa)
- idh2.L (isocitrate dehydrogenase 2 (NADP+), mitochondrial L homeolog): implicated via orthology, IEA based on IDH2 (Hsa)
- idh2.S (isocitrate dehydrogenase 2 (NADP+), mitochondrial S homeolog): implicated via orthology, IEA based on IDH2 (Hsa)
- krasl.L (KRAS proto-oncogene, GTPase like L homeolog): implicated via orthology, IEA based on KRAS (Hsa)
- krasl.S (KRAS proto-oncogene, GTPase like S homeolog): implicated via orthology, IEA based on KRAS (Hsa)
- lrp1b.L (LDL receptor related protein 1B L homeolog): implicated via orthology, IEA based on LRP1B (Hsa)
- lrp1b.S (LDL receptor related protein 1B S homeolog): implicated via orthology, IEA based on LRP1B (Hsa)
- pbrm1.L (polybromo 1 L homeolog): marker via orthology, IEA based on PBRM1 (Hsa)
- pten.L (phosphatase and tensin homolog L homeolog): marker via orthology, IEA based on PTEN (Hsa)
- pten.S (phosphatase and tensin homolog S homeolog): marker via orthology, IEA based on PTEN (Hsa)
- rnf43.L (ring finger protein 43 L homeolog): marker via orthology, IEA based on RNF43 (Hsa)
- rnf43.S (ring finger protein 43 S homeolog): marker via orthology, IEA based on RNF43 (Hsa)
- runx1.L (RUNX family transcription factor 1 L homeolog): marker via orthology, IEA based on RUNX1 (Hsa)
- runx1.S (RUNX family transcription factor 1 S homeolog): marker via orthology, IEA based on RUNX1 (Hsa)
- smad10.L (SMAD family member 10 L homeolog): marker via orthology, IEA based on SMAD4 (Hsa)
- smad10.S (SMAD family member 10 S homeolog): marker via orthology, IEA based on SMAD4 (Hsa)
- smad4.L (SMAD family member 4 L homeolog): marker via orthology, IEA based on SMAD4 (Hsa)
- smad4.S (SMAD family member 4 S homeolog): marker via orthology, IEA based on SMAD4 (Hsa)
- tep1.L (telomerase associated protein 1 L homeolog): marker via orthology, IEA based on TEP1 (Hsa)

Further genes annotated to more specific terms (6):
prex2.L, kmt2c.L, gata6.S, kmt2c.S, gata6.L, prex2.S
